Organism: Homo sapiens
Source: Harmonizome dataset CCLE Cell Line Gene Expression Profiles
Set type: cell line
Association: gene-cell line associations by differential expression of gene across cell lines
Measurement: gene expression by microarray

High expression (769):
NLRP7, CAMP, H2BC3, ARHGAP24, CCDC191, MED25, CYB561A3, LOC730236, LOC284837, CD37, IGKV4-1, RBMXL2, ZIK1, H3C7, MYBL2, H2BC7, PNKP, U2AF1L4, CCDC97, PPP2R3B, SPIB, H2BC6, PTOV1, WNK2, BCL2,
PRR12, PPP2R1A, IQSEC1, NOSIP, H2AC17, POLD1, ZNF416, ZNF784, DAXX, PRMT1, H2BC10, B9D2, SH3TC1, ORAI2, UBE2G1, ZNF589, MBD1, VPS4B, RPS11, CPNE2, IRF3, MYPOP, ALDH16A1, EHD1, VRK3,
H2AC4, LRWD1, BCL2L12, H4C8, LOC100130458, ZNF804A, ZNF71, IGHV3-7, MYH11, NFKBID, OTUD7A, CTRB2, BTN1A1, BCL2L11, RHBDD1, LENG1, WDR7, NAA38, ZNF428, NUP62, MOB2, MEX3C, RANGRF, SNRPD2, ELAC1,
WEE1, ZNF215, H2BC9, ZNF444, PPP1R12C, CSNK2B, H1-2, PITPNM2, BMF, H4C2, ZNF576, H4C4, TMEM160, MCM5, CHMP7, LOC100505549, KDM4B, CXXC1, ALDH5A1, ATXN7L3, CSK, SMG9, GEMIN7, NLRP14, UBE2I,
SAE1, H4C1, CXCR5, CXCL9, DAZL, H2BC17, TCF19, KDM2B, NUDT1, ZNF580, TMEM268, ADORA2A, H4C6, TRIM26, SNRNP25, PIH1D1, TRIM28, SNRPC, SHKBP1, WIPI2, ZNF296, KREMEN2, GRWD1, H2AC16, ADCK2,
SKA1, ZNF134, DBNL, GNL1, NFKBIB, DYRK1B, NAPSB, LRCH4, SH2D3C, PIGN, BICRA, LIG1, ZNF837, NDUFA3, P2RX5, A1BG-AS1, SMARCA4, TBC1D1, TRRAP, PRSS55, MARK4, ZBTB17, CD79A, P2RY14, COPS7B,
ACAA2, CERK, FGF17, HCLS1, RSPH14, H3C2, LOC100130856, DMAC2, LCT, NRF1, TRAPPC6A, NADK, ITGAE, TEAD2, H3C4, LOC100505622, INTS15, GPR18, HNRNPUL1, HUNK, PRR3, ATP2A3, RPA1, CCDC167, SLC15A3,
TPGS2, RITA1, FAM9A, TXNL1, ILRUN, C19orf48P, ZNF586, H3C8, REM2, H2BC12, TUBB, ACY3, EXOSC5, ST3GAL2, MYD88, SNN, ESR2, TERB2, PPP5C, EPS15L1, ZNF418, UBE2D2, CD83, TRIM27, RHOH,
HAUS1, NLRP11, PRPF31, BCL7A, XRCC1, SMAD4, CD79B, C12orf42, RRAS2, RFXANK, PYM1, HNRNPC, LRRC46, KCNJ1, SMIM14, FKBP5, ZCCHC2, FOXP1, BCKDHA, MGC15885, PTBP1, ASB16-AS1, UBE2M, CCDC110, CD1D,
MYOCD, ABCA6, IGKV1D-8, TEDC2, BAG6, ATP5F1A, RAB8A, AP1B1, EEFSEC, SRRT, PDLIM3, OR1A1, NXPH4, CLRN1-AS1, IRGQ, AP3B1, MAPRE2, PSMD8, KLHDC4, PMAIP1, IGHM, DHRSX, ATPAF2, KIAA0040, ZNF274,
GPHB5, GCDH, RUBCN, ZNF766, POLR1H, CCDC9, TINF2, SMARCD1, SNRPA, STK40, NR1H2, RELCH, NOTCH4, PHLPP1, RASAL1, ODF1, CD52, ETV2, EP400, IL10RA, CRYM, NUP210, VPS37D, LSM14A, IGHV3-23,
DTNBP1, INPP5K, MYO1E, FBXO46, SUSD3, H3C3, DNASE1L3, SHLD1, MTRFR, SYNRG, TRAV36DV7, OSBPL11, ZNF551, ATG4B, MNMIP1, LOC100506405, CCL17, AP4M1, CD8A, CABLES1, BMP3, LOC100507351, SIGLEC10, ABT1, TCL1A,
LOC100128164, SUGP1, SMAD2, SERF2, SPHK2, POU2F2, THOC6, DUSP2, ACAD9, LSP1, PDXP, HUS1B, MYO1H, HAUS5, RAPGEF1, FCRL2, LCN8, H2BC14, MFNG, PAFAH1B3, FOLR2, ING1, GSK3A, IGLV7-43, TAF11,
NLRP4, IGHV3-9, NSG1, SAP130, FCRL5, H2BC8, MSRB1, DDX11, CCDC28B, MCM7, ZC3H4, RELB, SMARCC2, PPIL2, CPSF4, H3C1, SF1, NUDT17, POP4, MPEG1, HSPBP1, MORC2, DUSP22, LIMD2, HASPIN,
NEUROG3, BAIAP3, INTS9, ARHGAP33, UCP2, SLC6A16, LGALS13, KIF26B, ZFAT, CD40, HDHD2, H2AC8, DTX1, ZNF154, ZNF544, PCBP1-AS1, PAF1, CCDC106, ZSCAN22, LIPE, ARHGAP17, C19orf18, IGKC, TFDP1, PIM1,
ZNF776, LOC100506679, RANBP3, NUBP2, AMPD3, A1BG, H3C11, ATF5, CRYAA, ZNF628, ZNF584, LOC100129620, MED26, RAB30, MSANTD1, EIF2AK1, BLOC1S3, WDTC1, KIAA1328, TSPYL2, LYN, PXMP2, POLR2I, FARS2, GPANK1,
PCDH9, APBB1IP, ZNF385C, CYB5R2, TNFRSF13B, PPP6R1, SARS2, AKT2, RPGRIP1, ZMAT5, ZNF585B, CEACAM21, LOC100507291, OVOL3, KLHL14, NCAPH2, TBC1D5, SMARCB1, POLE, BORCS8, SDHAF1, CIC, AURKB, PPP1R10, CHAMP1,
GMIP, RUVBL2, CLECL1, TOP1MT, NFATC1, PSME3IP1, PNOC, CCDC136, CYTH2, BANP, ZBTB49, LOC100507391, ZNF256, TCL6, ALOX5, CTCF, IKBKE, SGSM3, ABCA7, SYK, CRYBA4, SKIC2, USF2, FEN1, RBM23,
LOC100129617, WDR46, CHRNA6, WDR24, TIGIT, CECR2, VPREB3, YWHAH-AS1, FCHSD2, RING1, PPP4C, CLDN5, ST6GALNAC4, QRICH2, H2BC5, RUVBL1, MAP4K1, RBM38, LY86, GAREM2, ZFTA, MAP4K2, ZKSCAN4, ATAT1, PLEKHA2,
KDSR, STRN4, ZNF548, SP2, QRICH1, FLJ16779, RBM42, DHX16, COX6B1, PLCL2, TKTL1, PLEKHG2, NNAT, LOC100507616, SNAI3, GTSF1L, PDCD2L, TDP1, ASIP, STARD7, SH3BP1, GPLD1, REL, APOM, NAPA,
S100Z, AUTS2, AFF3, PLCG2, SLC7A3, SLC25A2, C6orf47, SAFB, PELI1, RAVER1, SHPK, SNRPD1, UBE2L3, DYM, SLC22A9, FAM89B, ASF1B, TBX10, ARMC6, CDC25B, DMWD, PRR23E, CENPM, CNOT3, HLA-DOB,
PIAS2, PLK3, TULP2, MX2, GMEB2, SLC27A5, RIPOR1, H2AZ2, AIP, MCM2, SCAF1, TVP23A, ELP5, TNFRSF13C, NRL, TTC5, RBM33, THAP8, BFSP2, C2CD3, POLA2, PHOX2B, INO80C, RFC2, PPM1J,
CARHSP1, TRAV12-2, FAAP24, OGG1, NUDT16L1, ABCF1, IRF2BP1, RBX1, MYOZ3, ZSCAN9, CNPPD1, DERL3, SPOUT1, TBC1D22A, SOX11, COXFA4, HDAC3, ZNF701, NIBAN3, CSNK1E, SIN3A, FIZ1, IKZF1, PASK, CCDC61,
NUP153, KRT76, KIR2DL3, PATZ1, MARCHF9, H4C13, PIN1P1, SWAP70, FCRL3, KAT8, TSPAN33, DEDD2, CNOT1, PPIA, SS18L2, RIMS3, SPRING1, MEIG1, ZC3H18, LOC643733, CCNF, VHL, SLC24A4, GSX1, GGA2,
PDE4B, WHRN, SIVA1, L3MBTL2, BATF, ZNF852, FAM81A, OR10J1, MTMR1, ZBED1, HS2ST1, GCHFR, IDH2, UBE2R2, IL27, GTF2E1, PIN1, ABR, CCL4, CNR2, CCDC172, C1QTNF12, BEST2, LSMEM2, ZNF461,
CELA3A, CALM3, ARL6IP4, C6orf52, PARP1, NOC4L, SMPD3, SALL3, E2F5, GPX7, ARHGAP25, RALY, MARCKSL1, SNX11, ZNF821, TCF4, VN1R2, ZNF671, PARD6A, DNAJC8, SPRR2C, HRK, CTU2, CARTPT, SPINDOC,
CNR1, NELFB, RABL6, DDX39A, CD27, SNRNP40, FCRLA, MED29, ZNF45, ADM5, SEC61B, PLEKHJ1, CD1C, CARD11, ST6GAL1, ZNF653, CCM2, RBM12, TEX13B, VPS4A, LOC389906, PDE6B, NDUFA2, HNRNPAB, POP7,
SLC25A4, DXO, NEDD4L, OPA3, ALKBH6, OSBPL10, TBCB, TUBA1B, DCTN5, ORC1, NARS1, ZPBP2, SUPT5H, TXLNB, PTPN5, GTPBP1, CHST5, DOT1L, CPZ, FBL, NR4A3, ZNF777, CPXM1, LOC646762, CDKN2C,
ZNF142, CCL22, USP7, RGCC, AURKC, GBA2, SMARCC1, HSD17B10, TRANK1, LOC400958, PHF8, HAUS8, KRT71, SP140, ADTRP, VWA5B1, DCAF11, GPER1, SH2B2, TMEM243, DNAJB6, LYRM4, LSM2, TFPT, BTG2,
UBALD2, SAFB2, UBE2N, CDK2, SELENOH, OS9, CASP9, ABCB11, PDE9A, BTG1, FUBP1, KHDRBS1, PMS2P1, MBD3, LOC255654, EIPR1, DMAP1, NFKB1, CHMP4A, CIROZ, CNBD2, TAGAP, LRRC36, RBM10, RHPN1-AS1,
RABEP2, ZNF497, ZNF232, TLR10, STX5, PDIA2, CARMIL2, RAB40A, NUP205, NARF, ZNF582, SMR3B, COMMD6, POLR2E, MIB2, INSL6, BBIP1, FSTL5, KHDC1

Low expression (216):
YIPF6, IBTK, EEA1, TMEM181, NBEAL1, ASCC3, SERINC1, PIGM, ATP13A3, THAP6, MRPL45, UBE2W, PRKAA1, UFL1, DVL1, CCDC47, ODR4, SCGB1C1, RBM41, EPRS1, PKN2, CD46, GLT8D1, ERGIC2, EHBP1,
ZNF449, B4GALT2, ASH1L, PKP4, DEF8, TXN, RIOX2, PDE6C, LINC00545, FBXO30, OAT, ANO10, GINM1, CEP70, CRY1, MID1IP1, IL6ST, REV3L, RUSC2, BLTP3B, ZNF57, FNDC3A, IFNGR1, GABRA6, PRKAB2,
TASOR, MTIF2, LOC401176, CLDN10, PPP1R21, TIGD2, USP32, DIRAS2, CSAD, ESF1, ETS2, ZFY-AS1, EEF1AKMT3, ZNF77, UHMK1, YIPF4, APOC1P1, CST1, ZNF280D, P3H4, USP26, KTN1, LSG1, UNC13B, REEP5,
URB1-DT, ZBTB41, PDE8A, LEPROT, TAF1D, ATAD3C, WASHC4, GOLGA4, CD164, SNX14, ARF4, CDC50A, PAM, TANC1, PEX7, CRYBG3, PLD6, LACTB, MALAT1, CMKLR2, KRTAP9-4, MTRES1, ITGB5, CNIH1, CFAP95,
DNAJB14, CCDC198, PLEKHA5, ZNF133, RUFY2, DYNC1LI2, COPS7A, PLA2G1B, TRIP11, EMC2, TMEM187, LOC100507419, PNISR, MKX, MYO9A, NFAT5, JOSD2, PLA2G4C, TARS1, ATG5, HEBP1, NEDD4, TENT4B, STXBP1, BTBD3,
FNDC3B, CHD9, ERO1A, FBXL4, RICTOR, RAB23, IARS2, AKTIP, WDR45B, SEC63, RGS3, ORC3, EFR3A, ERLEC1, GK5, RAB10, ITFG1, SPATA7, USP45, DST, RBL2, USO1, KCTD3, FMR1, ATRX,
FPGT, ZMYM1, PGM3, TBC1D4, NAA35, RAD50, SCRN3, NEK7, INTS6, TUBE1, HSPA4L, CNEP1R1, CDC14C, SLC30A7, PTPRK, ZMYND11, RMND1, GOPC, GTF2F2, ACVR1, MOSPD2, SUGT1, KLF3, ITM2B, UNC50,
TMEM267, ITCH, ERLIN1, OPA1, WDFY3, SLC39A11, ZNF674, OTUD7B, STAG2, ACAP2, BCL2L2, BCAP29, ACBD3, PPFIBP1, CCDC66, NDUFS1, FOXO3, CCDC121, POFUT1, RNF11, PEX3, CALCOCO2, ZNF223, LTN1, PXDC1,
SPCS1, SLC11A2, GLTPD2, MBTPS2, MARVELD1, TEX2, ZNF697, NRIP1, SLK, CEP290, LOC100287896, RNF146, PRMT3, GNS, GSTA1, IMPACT

Set: RI1
